Organism: Homo sapiens
Source: Enrichr library Jensen DISEASES
Set type: genes associated with a disease
Resource: http://diseases.jensenlab.org/

Genes (101):
ADRA2C AMY2A AP1B1 AP1M2 AP2M1 AP5B1 ARRB2 CACNA1B CALCA CBY1 CCK CCKAR CCKBR CHRM3 CHRNA4 CNR1 CNR2 COG8 COMT CRH CYP2D6 CYP3A4 DUSP26 F9 FAAH
FOS GRIN2B GSTM1 HCK HCRTR1 HERPUD1 HTR1A HTR3A HTR7 IL1B IL6 JAG2 KANTR KCNJ3 KCNJ6 KNG1 LIAS LIPN LRP5 LY86 MAGEL2 MCOLN1 MGP MLH1 MLX
MME MSC NDUFB8 NGF NPFF NPFFR1 NPFFR2 NPL NPS NPVF NTS NTSR2 OPRK1 OPRL1 OPRM1 OR10R2 OXT P2RX3 PCSK5 PDYN PENK PNOC POLL POMC PRL
PSENEN PTGS1 PTGS2 RGS20 RGS7BP RPL34 SCN10A SCN9A SH3BP5 SHPK SLC1A2 SLC67A1 SNORD50A SP6 SPINT2 SRA1 SST TAC1 TACR1 TRIM13 TRPA1 TRPM8 TRPV1 UGT2B7 XK
ZC3H12D

Gene list: Pain agnosia
